Organism: Rattus norvegicus
Source: Reactome, Enrichment Map gene sets
Note: members projected from human orthologs

Genes (2):
- Prdx1 (peroxiredoxin 1)
- Srxn1 (sulfiredoxin 1)

Pathway: NFE2L2 regulating anti-oxidant detoxification enzymes
Identifier: 10186479
